Organism: Homo sapiens
Source: Harmonizome dataset Pathway Commons Protein-Protein Interactions
Set type: interacting protein
Association: protein-protein associations from low-throughput or high-throughput protein-protein interaction data
Measurement: association by data aggregation

Genes (12):
JAK3, IL17RA, IRS2, SOS2, PIK3CB, IRS1, TRAF3IP2, TRAF6, SLA2, PIK3CA, SOS1, SHC1

Gene list: IL17A
interleukin 17A. The protein encoded by this gene is a proinflammatory cytokine produced by activated T cells. This cytokine regulates the activities of NF-kappaB and mitogen-activated protein kinases. This cytokine can stimulate the expression of IL6 and cyclooxygenase-2 (PTGS2/COX-2), as well as enhance the production of nitric oxide (NO). High levels of this cytokine are associated with several chronic inflammatory diseases including rheumatoid arthritis, psoriasis and multiple sclerosis. [provided by RefSeq, Jul 2008] (NCBI Entrez Gene Database, 3605)
Link: http://www.ncbi.nlm.nih.gov/gene/3605
